Organism: Homo sapiens
Source: miEAA, miRTarBase mature

microRNAs (2):
hsa-miR-221-3p hsa-miR-181a-5p

microRNA set: PCDHAC1
